Organism: Homo sapiens
Source: miEAA, NPInter mature

microRNAs (49):
hsa-miR-1245a, hsa-miR-125a-3p, hsa-miR-1263, hsa-miR-139-3p, hsa-miR-150-3p, hsa-miR-155-3p, hsa-miR-15b-5p, hsa-miR-16-2-3p, hsa-miR-186-3p, hsa-miR-193a-3p, hsa-miR-224-3p, hsa-miR-23b-3p, hsa-miR-28-3p, hsa-miR-29b-2-5p, hsa-miR-3123, hsa-miR-3125, hsa-miR-3139, hsa-miR-323b-3p, hsa-miR-33b-3p, hsa-miR-373-3p, hsa-miR-4252, hsa-miR-4261, hsa-miR-4299, hsa-miR-4301, hsa-miR-4302,
hsa-miR-449c-3p, hsa-miR-455-3p, hsa-miR-466, hsa-miR-493-3p, hsa-miR-499a-3p, hsa-miR-515-3p, hsa-miR-519e-3p, hsa-miR-548a-3p, hsa-miR-548e-3p, hsa-miR-548f-3p, hsa-miR-548g-3p, hsa-miR-552-3p, hsa-miR-561-3p, hsa-miR-583, hsa-miR-592, hsa-miR-597-5p, hsa-miR-601, hsa-miR-610, hsa-miR-616-3p, hsa-miR-624-3p, hsa-miR-648, hsa-miR-659-3p, hsa-miR-7-2-3p, hsa-miR-708-3p

microRNA set: JAK1
